Organism: Homo sapiens
Source: Harmonizome dataset HMDB Metabolites of Enzymes
Set type: metabolite
Association: protein-metabolite associations by manual literature curation
Measurement: association by literature curation

Genes (34):
APOA1, APOA4, APOA5, APOB, APOC3, APOE, CD36, CEL, CES1, CETP, CPT1A, CPT1B, CPT2, DGAT1, DGAT2, LIPA, LIPC, LIPE, LIPF, LIPG, LPL, MGLL, MOGAT1, MOGAT2, MOGAT3,
MTTP, P4HB, PLB1, PNLIP, PNLIPRP1, PNLIPRP2, PNPLA3, PNPLA4, SLC27A1

Gene set: TG(16:1(9Z)/24:0/20:3n6)
Link: http://www.hmdb.ca/metabolites/HMDB48555
